Mitochondrial complex IV assembly
Homo sapiens, Harmonizome dataset WikiPathways Pathways 2024

Link: https://www.wikipathways.org/pathways/WP4922.html
Set type: pathway
Association: protein-pathway associations from curated pathways
Measurement: association by literature curation

Genes (34):
COX8A, COA6, COX7B, COX11, COX17, SURF1, PNKD, COX10, COXFA4, TACO1, PET100, HIGD1A, MT-CO3, COX6C, MT-CO2, MT-CO1, COA3, COX19, COX6A1, PET117, COX7C, COX16, COX14, COX4I1, COX6B1,
TMEM177, COX7A2, SMIM20, COX18, CMC1, COX15, COX20, COX5B, COX5A
